Organism: Sus scrofa
Source: Gene Ontology annotations
Aspect: biological process
Evidence codes: IEA electronic annotation

Genes annotated directly (2):
- EPDR1 (ependymin related 1): involved in, IEA
- QKI (QKI, KH domain containing RNA binding): involved in, IEA

GO term: myofibroblast contraction
The actin filament-based process in which cytoplasmic actin filaments slide past one another resulting in contraction of a myofibroblast.
Identifier: GO:1990764
Synonyms: MF contraction; MFB contraction
Parent terms: is a actin-mediated cell contraction
